Relations of Saccharomyces cerevisiae DCP1 in curated interaction databases, through Pathway Commons

DCP1 interacts with ADH3 (IntAct) [PMID 16429126]; DCP2 (IntAct/BioGRID) [PMID 10508173, 10688190, 11741542, 11805826, 16341225, 16429126 and 4 more]; EBS1 (IntAct/BioGRID) [PMID 10688190, 16467471]; EDC3 (IntAct/BioGRID) [PMID 11283351, 16429126, 16554755, 17984320, 18408161]; LSM1 (IntAct/BioGRID) [PMID 10761922, 16429126]; LSM2 (IntAct/BioGRID) [PMID 10688190, 10761922, 16429126]; LSM3 (BioGRID) [PMID 10761922]; LSM4 (IntAct/BioGRID) [PMID 10688190, 10761922, 10900456, 16429126]; LSM5 (IntAct/BioGRID) [PMID 10761922, 16429126]; LSM6 (BioGRID) [PMID 10761922]; LSM7 (BioGRID) [PMID 10761922]; LSM8 (IntAct/BioGRID) [PMID 10688190]; NAB2 (BioGRID) [PMID 19840948]; NAF1 (BioGRID) [PMID 15798213]; PAB1 (BioGRID) [PMID 10944120]; POP2 (IntAct/BioGRID) [PMID 11780629]; RPL28 (BioGRID) [PMID 10761922]; SSA1 (IntAct/BioGRID) [PMID 10523645, 19536198]; SSA2 (IntAct/BioGRID) [PMID 10523645, 16429126]; XRN1 (IntAct/BioGRID) [PMID 16429126].
DCP1 is in a complex with DCP2 (IntAct) [PMID 14681455, 15225542].